GO term: negative regulation of leukocyte tethering or rolling
Species: Macaca mulatta
Database: Gene Ontology annotations
Description: Any process that stops, prevents or reduces the frequency, rate or extent of leukocyte tethering or rolling.
Identifier: GO:1903237
Synonyms: down regulation of leukocyte tethering or rolling; down-regulation of leukocyte tethering or rolling; downregulation of leukocyte tethering or rolling
Parent terms: is a negative regulation of cellular extravasation; is a regulation of leukocyte tethering or rolling; is a negative regulation of leukocyte adhesion to vascular endothelial cell
Regulates: negatively regulates leukocyte tethering or rolling
Aspect: biological process
Evidence codes: IEA electronic annotation

Genes annotated directly (2):
- CCL28 (C-C motif chemokine ligand 28): involved in, IEA
- CCL21 (C-C motif chemokine ligand 21): involved in, IEA
